Transcription factor: Nfkbiz (nuclear factor of kappa light polypeptide gene enhancer in B cells inhibitor, zeta)
Organism: Mus musculus
Source: TFLink, small- and large-scale evidence

Targets (2):
Nfkb1, Nfkbiz
